# PMC7203476-Table 3.XLSX-Sheet1-GV MI Overlap 227 MITF

Organism: Homo sapiens
Source: Enrichr library Rummagene transcription factors
Set type: gene sets mined from supplementary tables of open-access papers
Resource: https://rummagene.com/

Genes (191):
ABCA4, ADAD2, AGMAT, ALKBH4, ANKRD13D, AP3D1, ARL2, ASPSCR1, ATF5, ATOX1, ATP5F1D, ATP6V0B, ATXN7L2, B3GALT1, BIRC3, BLOC1S1, BTBD1, CALD1, CAPN10, CCDC63, CD320, CD82, CDH11, CENPT, CEP170B,
CHAC1, CIB1, CLUH, COL6A2, COMMD1, COX4I1, COX8A, CPA1, CPNE2, CPT1C, CRACR2A, CRELD2, CSNK1G2, CUEDC1, CYP2E1, CYRIA, DES, DET1, DHX30, DMAC1, DMWD, DNAH2, DUOX2, DYNC2I2, EDA,
EDF1, EFCAB3, EIF3K, ELOB, EPDR1, EPHA10, EREG, ETFB, EXOC3L2, FAU, FCHO1, GJA1, GPX1, GRAMD2A, GRN, GSTP1, GTF3C1, H2AX, HPCAL1, HSPB1, ID4, IGSF9, INPP5E, ISOC2, JUP,
KCNH3, KITLG, KLF3, KNOP1, LAGE3, LAMTOR2, LIG1, LIMD1, LRP5, LRWD1, LSM7, LSR, MBD6, MBNL2, METTL25B, METTL26, MGRN1, MIIP, MLXIPL, MRPL51, MTLN, NDUFA13, NDUFB7, NDUFS6, NDUFS7,
NDUFS8, NELFB, NIBAN2, NOP53, NPY5R, NTHL1, NUCB1, PACS1, PAPPA, PCSK9, PIN4, PLAAT3, PLD2, PLEKHJ1, PLIN2, PMS2, POLR2E, POLR2F, PPP1R15A, PPP1R16A, PPP2R1A, PRKCSH, PRRG2, PSMB6, PTHLH,
PTPA, QSOX1, RABAC1, RBM20, RBM47, RECQL4, REEP3, RFXANK, RNASEH2C, RNH1, ROMO1, RPL36, RPL8, RPS19, RPS28, RRBP1, RRP9, RTN4R, SACK1D, SACK1E, SCAND1, SETD1A, SF3A2, SHKBP1, SIN3B,
SLC16A7, SLC25A1, SLC25A22, SLC28A1, SLC30A3, SLC47A1, SLC47A2, SLX9, SMIM29, SNAI2, SNTB1, SNX21, SNX8, SPAG7, SPINDOC, SPINK2, SRRM2, STAG2, STK11, TACC3, TBC1D17, TCTA, TIMM17B, TMEM101, TMEM11,
TMEM134, TMEM205, TMEM54, TMEM94, TNFSF4, TNK2, TTLL1, TUT1, USP11, VCAN, WDR54, WDR62, WFDC2, XAB2, XRCC1, ZNF580

Study: PMC7203476
